Organism: Homo sapiens
Source: Enrichr library GTEx Tissues V8 2023
Set type: genes expressed above or below average in a tissue or tissue sample
Resource: https://gtexportal.org/home/

Up-regulated or higher (100):
- AARD (alanine and arginine rich domain containing protein)
- ACTG2 (actin gamma 2, smooth muscle)
- ACTN1 (actinin alpha 1)
- ADCY5 (adenylate cyclase 5)
- ADH5 (alcohol dehydrogenase 5 (class III), chi polypeptide)
- ANKS1A (ankyrin repeat and sterile alpha motif domain containing 1A)
- ANTXR2 (ANTXR cell adhesion molecule 2)
- ARHGAP10 (Rho GTPase activating protein 10)
- ARMC9 (armadillo repeat containing 9)
- ATL2 (atlastin GTPase 2)
- BARX1 (BARX homeobox 1)
- BCHE (butyrylcholinesterase)
- BTC (betacellulin)
- CACNA1H (calcium voltage-gated channel subunit alpha1 H)
- CACNB2 (calcium voltage-gated channel auxiliary subunit beta 2)
- CALD1 (caldesmon 1)
- CHRM3 (cholinergic receptor muscarinic 3)
- CNTNAP3B (contactin associated protein family member 3B)
- COL4A5 (collagen type IV alpha 5 chain)
- COL4A6 (collagen type IV alpha 6 chain)
- CSRP1 (cysteine and glycine rich protein 1)
- CST5 (cystatin D)
- CYSLTR1 (cysteinyl leukotriene receptor 1)
- DAAM2 (dishevelled associated activator of morphogenesis 2)
- DGKG (diacylglycerol kinase gamma)
- DNAH11 (dynein axonemal heavy chain 11)
- DPYSL3 (dihydropyrimidinase like 3)
- EML1 (EMAP like 1)
- EPHA7 (EPH receptor A7)
- FBXO30 (F-box protein 30)
- FGL2 (fibrinogen like 2)
- FLNA (filamin A)
- FNBP1 (formin binding protein 1)
- FOXF1 (forkhead box F1)
- FOXF2 (forkhead box F2)
- FOXP1 (forkhead box P1)
- GPC4 (glypican 4)
- GRPR (gastrin releasing peptide receptor)
- HDAC9 (histone deacetylase 9)
- HLF (HLF transcription factor, PAR bZIP family member)
- HOXA3 (homeobox A3)
- HOXA4 (homeobox A4)
- HOXB3 (homeobox B3)
- HOXB4 (homeobox B4)
- HPSE2 (heparanase 2 (inactive))
- INPP5A (inositol polyphosphate-5-phosphatase A)
- KANK2 (KN motif and ankyrin repeat domains 2)
- KCNMA1 (potassium calcium-activated channel subfamily M alpha 1)
- KCNMB1 (potassium calcium-activated channel subfamily M regulatory beta subunit 1)
- KCNQ4 (potassium voltage-gated channel subfamily Q member 4)
- KLHL42 (kelch like family member 42)
- LMOD1 (leiomodin 1)
- LSM11 (LSM11, U7 small nuclear RNA associated)
- MAGEB17 (MAGE family member B17)
- MAP3K20 (mitogen-activated protein kinase kinase kinase 20)
- MEIS1 (Meis homeobox 1)
- MRGPRF (MAS related GPR family member F)
- MYH11 (myosin heavy chain 11)
- MYL9 (myosin light chain 9)
- MYLK (myosin light chain kinase)
- MYOC (myocilin)
- NKX6-1 (NK6 homeobox 1)
- NRP2 (neuropilin 2)
- NTN1 (netrin 1)
- OCRL (OCRL inositol polyphosphate-5-phosphatase)
- PALLD (palladin, cytoskeletal associated protein)
- PARVA (parvin alpha)
- PCDH7 (protocadherin 7)
- PDZRN3 (PDZ domain containing ring finger 3)
- PGM5 (phosphoglucomutase 5)
- PLEKHO1 (pleckstrin homology domain containing O1)
- PPP1R12A (protein phosphatase 1 regulatory subunit 12A)
- PRDM8 (PR/SET domain 8)
- PRUNE2 (prune homolog 2 with BCH domain)
- RAP1A (RAP1A, member of RAS oncogene family)
- RBPMS (RNA binding protein, mRNA processing factor)
- RGMB (repulsive guidance molecule BMP co-receptor b)
- ROR2 (ROR family WNT receptor 2)
- RSPO2 (R-spondin 2)
- RSPO3 (R-spondin 3)
- S1PR3 (sphingosine-1-phosphate receptor 3)
- SACK1D (scaffolding CK1 anchoring protein D)
- SCUBE1 (signal peptide, CUB domain and EGF like domain containing 1)
- SEMA3A (semaphorin 3A)
- SEMA3E (semaphorin 3E)
- SLC2A12 (solute carrier family 2 member 12)
- SLITRK3 (SLIT and NTRK like family member 3)
- SMTN (smoothelin)
- SORBS1 (sorbin and SH3 domain containing 1)
- STON1 (stonin 1)
- SYNM (synemin)
- TACR2 (tachykinin receptor 2)
- TAF9B (TATA-box binding protein associated factor 9b)
- TEAD3 (TEA domain transcription factor 3)
- TOX2 (TOX high mobility group box family member 2)
- TRPC6 (transient receptor potential cation channel subfamily C member 6)
- TTC23 (tetratricopeptide repeat domain 23)
- WLS (Wnt ligand secretion mediator)
- WWTR1 (WW domain containing transcription regulator 1)
- ZNF503 (zinc finger protein 503)

Gene set: Esophagus - Gastroesophageal Junction Male 20-29
